# Charcot-Marie-Tooth disease type 4G

Organism: Homo sapiens
Source: Orphanet rare diseases and associated genes

A form of Charcot-Marie-Tooth disease type 4 characterized by early childhood onset of progressive distal muscle weakness and atrophy, delayed motor development, prominent distal sensory impairment, areflexia, moderately reduced nerve conduction velocities, and foot and hand deformities. It was mainly reported in European Roma communities due to founder variants.

Associated genes (1):
- HK1 (hexokinase 1): disease-causing germline mutation(s), PMID:19536174

Identifier: ORPHA:99953
Parent terms: is a Charcot-Marie-Tooth disease type 4
